# prenylcysteine oxidase activity

Organism: Sus scrofa
Source: Gene Ontology annotations
Aspect: molecular function
Evidence codes: IBA biological aspect of ancestor; IEA electronic annotation

Catalysis of the reaction: S-prenyl-L-cysteine + O2 + H2O = a prenal + L-cysteine + H2O2.

Genes annotated directly (2):
- PCYOX1 (prenylcysteine oxidase 1): enables, IEA; IBA
- PCYOX1L (prenylcysteine oxidase 1 like): enables, IEA; IBA

Identifier: GO:0001735
Parent terms: is a oxidoreductase activity, acting on a sulfur group of donors, oxygen as acceptor
